microRNA set: 17189346
Species: Arabidopsis thaliana
Database: miEAA, miRBase Pubmed precursor

microRNAs (6):
ath-MIR854b, ath-MIR854d, ath-MIR854e, ath-MIR854c, ath-MIR855, ath-MIR854a
